vesicle fusion with Golgi apparatus (GO:0048280)
Saccharomyces cerevisiae, YeastEnrichr library GO Biological Process 2018

Set type: genes annotated to a Gene Ontology biological process

Genes (9):
- SEC17 (alpha-soluble NSF attachment protein SEC17)
- HRR25 (serine/threonine protein kinase HRR25)
- SED5 (t-SNARE syntaxin)
- SEC18 (AAA family ATPase SEC18)
- SEC22 (SNAP receptor SEC22)
- YIP1 (transporter YIP1)
- VTI1 (v-SNARE protein VTI1)
- BOS1 (Bos1p)
- SLY1 (syntaxin-binding protein)
